microRNA set: TSIX
Species: Homo sapiens
Database: miEAA, NPInter precursor

microRNAs (20):
- hsa-mir-181c
- hsa-mir-320a
- hsa-mir-6766
- hsa-mir-216b
- hsa-mir-148b
- hsa-mir-148a
- hsa-mir-6807
- hsa-mir-194-2
- hsa-mir-107
- hsa-mir-30c-1
- hsa-mir-122
- hsa-mir-411
- hsa-mir-206
- hsa-mir-421
- hsa-mir-196a-2
- hsa-mir-448
- hsa-mir-29c
- hsa-mir-24-1
- hsa-mir-181d
- hsa-mir-222
